Curated Gene Ontology annotations of one organism
Evidence codes: IDA direct assay

4-hydroxyproline epimerase activity (molecular function, GO:0047580)
- SADFL11_2813 (4-hydroxyproline 2-epimerase): enables, IDA PMID:24980702

Organism: Roseibium alexandrii DFL-11
